# NONHSAG008011

Organism: Homo sapiens
Source: miEAA, NPInter mature

microRNAs (2):
- hsa-miR-181b-3p
- hsa-miR-4262
